regulation of transcription from RNA polymerase II promoter in response to stress (GO:0043618)
Homo sapiens, miEAA, GO Annotations indirect mature

microRNAs (16):
hsa-miR-1226-3p, hsa-miR-124-3p, hsa-miR-125b-5p, hsa-miR-135a-3p, hsa-miR-145-5p, hsa-miR-21-5p, hsa-miR-211-5p, hsa-miR-29a-3p, hsa-miR-330-5p, hsa-miR-335-5p, hsa-miR-455-3p, hsa-miR-4645-3p, hsa-miR-5692a, hsa-miR-633, hsa-miR-7845-5p, hsa-miR-96-5p
